Set: ubiquitin binding
Species: Homo sapiens
Database: Harmonizome dataset GO Molecular Function Annotations 2015
Description: Interacting selectively and non-covalently with ubiquitin, a protein that when covalently bound to other cellular proteins marks them for proteolytic degradation. (Gene Ontology, GO_0043130)
Link: http://amigo.geneontology.org/amigo/term/GO:0043130
Set type: molecular function

Genes (83):
OTUB1, TAB2, USP16, ABRAXAS1, UBR5, UBXN11, UBAP1, SQSTM1, FAN1, VPS36, RBCK1, MVB12B, TNFAIP3, UBE2N, PRKN, VCP, ILRUN, OTUD7B, ZFAND6, BRAP, UBQLN4, UCHL1, RNF168, USP13, PRPF8,
SHARPIN, OPTN, TNIP3, SMAD3, UBXN1, ABRAXAS2, UIMC1, HDAC6, NSFL1C, CRY2, RAD23A, BAG6, FAF1, PARP10, RAD18, IKBKG, SPRTN, DZIP3, RNF169, BCL10, CXCR4, AGL, BRCC3, USP33, MARK4,
UBXN2B, UBXN2A, DYRK2, NUP62, ZRANB3, EPS15, ATRIP, TOM1L1, AGAP3, BABAM2, NBR1, PER2, FAAP20, MVB12A, ZRANB1, HSPB1, TRIM32, UCHL3, FAF2, SIRT2, CRY1, RAD23B, DNAJC2, VPS28, TSG101,
USPL1, KIF18A, NEDD4, UBXN7, RNF31, IDE, TNIP2, TOP2A
